Disease: anaplastic oligodendroglioma
Species: Homo sapiens
Database: Rat Genome Database disease ontology annotations
Description: An oligodendroglioma that is characterized by focal or diffuse malignant morphologic features (prominent nuclear pleomorphism, mitoses, and increased cellularity).
Identifier: DOID:7154
Synonyms: anaplastic oligodendrogliomas
Parent terms: is a oligodendroglioma
Evidence codes: IAGP association of genotype and phenotype

Genes annotated directly (1):
- CIC (capicua transcriptional repressor): IAGP from ClinVar PMID:21817013
